# skeletal muscle atrophy

Organism: Mus musculus
Source: Gene Ontology annotations
Aspect: biological process
Evidence codes: IEA electronic annotation; IMP mutant phenotype

A process, occurring in skeletal muscle, that is characterized by a decrease in protein content, fiber diameter, force production and fatigue resistance in response to different conditions such as starvation, aging and disuse.

Genes annotated directly (4):
- Cflar (CASP8 and FADD-like apoptosis regulator): involved in, IMP PMID:21364645
- Actn3 (actinin alpha 3): involved in, IMP PMID:24234654
- Asb2 (ankyrin repeat and SOCS box-containing 2): involved in, IMP PMID:27182554
- Mstn (myostatin): involved in, IEA

Identifier: GO:0014732
Parent terms: is a striated muscle atrophy; is a skeletal muscle adaptation
